Organism: Homo sapiens
Source: miEAA, NPInter mature

microRNAs (2):
- hsa-miR-1249-3p
- hsa-miR-149-3p

microRNA set: CTD-3193O13.13
